ductus arteriosus closure
Gallus gallus, Gene Ontology annotations

The morphogenesis process in which the ductus arteriosus changes to no longer permit blood flow after birth. The ductus arteriosus is the shunt between the aorta and the pulmonary artery which allows blood to bypass the fetus' lungs.

Identifier: GO:0097070
Parent terms: is a artery morphogenesis
Aspect: biological process
Evidence codes: IEA electronic annotation

Genes annotated directly (2):
- A0A8V0XN14: involved in, IEA
- STRA6 (stimulated by retinoic acid 6): involved in, IEA
